PMC8685427-DataSheet9.XLSX-List Of Overlap Results Genes-716 Genes Included Exclusively In m6A Up
Homo sapiens, Enrichr library Rummagene signatures

Study: PMC8685427
Set type: gene sets mined from supplementary tables of open-access papers
Resource: https://rummagene.com/

Labelled up (601):
ZNF268, ASCC3, IQCB1, ZNF597, ZNF25, MRPS6, ATG16L2, METTL8, LARP1, INTS9, ADAM20, ST13P5, HELB, ORC3, CUL5, UTP23, ACAA2, WAC, TGFBR1, CCIN, IFNGR1, PTPN2, ABHD6, NOL11, SLC35D1,
PTPRD, MPLKIP, ETV6, RETREG3, SMIM20, CCDC171, SPSB2, SPATA2, CRBN, MAP4K2, DNAJB9, GDE1, KIAA0753, RPL15, BCL2L12, NUDT12, TRMT13, UNC13B, POGLUT1, GPR65, SLC60A2, HPS5, BTBD8, ERCC6L2, HAUS3,
SNIP1, ERC2, HELQ, FBXO43, CEP85L, TBPL1, ZMYM5, KLHL23, RETREG1, STYX, TMEM168, MOB2, SETD2, FAM78B, MRPS9, MTMR9, ZBTB9, CCDC186, MED4, RPH3AL, DYRK1A, N4BP2, RHEB, ISL2, PLAA,
STOML1, DNAJC28, HSDL1, TRIB2, ASAP1, UBE3A, PCDH9, COX19, ICE2, KLHL9, SPECC1L, POLK, KITLG, PDF, ADGRE5, ZNF606, DAAM1, VPS54, COX5B, RFC1, DNAAF2, ZGPAT, GCC2, KATNBL1, JAK2,
AKIRIN1, ALMS1, LXN, VPS33A, HEATR5A, SLC9B2, HERC4, NAIP, ZNF667, PATZ1, DCUN1D1, FDXACB1, PRKD3, CSPP1, GTF3C4, HDHD3, ARL4A, SNX19, TSHZ1, DRC2, PRELID2, BICD2, CCPG1, RPF2, TCEA2,
ZNF644, LINS1, POLI, TSTD3P, ZFP69, ZNF354B, ST13P4, YPEL5, RLF, QSER1, CCDC89, RALGPS2, ZNF22, UBE2O, MSANTD2, PRDM6, RSKR, SNX13, N4BP2L2, SLC41A2, YEATS4, APPL2, TDRP, CMTM8, KLHL24,
RAE1, HOXB4, CHD1, CCDC126, RB1, NAT2, SLC35B4, MLH3, TMEM64, LCORL, ZNF248, RNF139, ENOPH1, CRACR2B, GON7, KCNQ4, OGFRL1, ZNF274, DOP1A, PDE8A, LYPD1, DOLPP1, HAUS6, CACUL1, CNST,
ALG10B, CRYBG3, DNAI7, DDX6, CGRRF1, LPGAT1, PPP2R3A, ZMYM1, USPL1, ZBTB26, SKP2, BRD10, PTPN3, SLF1, LYRM2, FBXL5, FBXL4, HAUS4, NRN1, EXOC5, CDC7, HYKK, PARN, STAT3, AGO1,
RPP40, ARRDC3, ALKBH3, RSPH6A, RBM4B, EVI2A, AGO3, ZNF341, KIF21A, ERI2, RNF7, ZDHHC14, ZNF852, CDC37L1, FRMD3, TANK, TRAF3, KIF17, SLC10A5, PCSK5, TIGD2, METTL14, OSTC, CENPC, CNNM3,
ZNF484, TSLIG1, SNTB2, RASA2, CSDE1, MAP2K5, DZIP1L, IFNAR1, ATOSA, QRSL1, AP4S1, ZKSCAN7, POLR1E, METTL21A, AGPAT5, E4F1, RMI1, TRAPPC3L, ANKRD46, CCDC174, KCTD6, FUT8, RBMS2, DNMT3A, CYB5D1,
B4GALNT1, POC1B, AKIRIN2, CYP2U1, TAF12, SLC25A17, SLC30A5, MED13, PIK3CB, PTER, ATL1, ZMIZ2, ZNF24, SYDE2, USP45, SPG21, ADSS2, LSM1, MSANTD3, SNAPC3, SPX, GPR155, ISCA2, MALSU1, ZNF558,
MRPL19, ETAA1, LAMC1, PKP2, MRPL35, WDR11, PPCS, KLHL28, POGZ, MEF2A, RBM43, FAABTP, POLR3B, ZFC3H1, EZR, ZUP1, PP2D1, TNRC6A, MON1A, ACVR2A, ZFP36L1, LARP1B, GDF9, ESCO1, E2F6,
COMMD6, GLT8D2, HECW2, SMIM13, RYK, ADGRE2, TUT7, UTP18, DCLRE1C, CTDSPL2, PRDM2, OBI1, RIT1, PIP5K1B, MIER1, TRIM23, SSC5D, MFSD2A, DET1, CCP110, NFKBIA, RMP64, SPG11, SUCO, CBR3,
RICTOR, NUBP1, PRDM15, PTGDR, PUM2, JADE2, MYO9A, ZNF605, KANSL1L, LACTB, CRTC3, GOLPH3L, ZNF518A, ZNF607, FEM1B, RESF1, PROKR2, RNF111, JRKL, AKAP9, KCNK1, SUZ12, OSCP1, PET100, SPRED1,
KPNA3, RASSF9, ZNF639, EXTL2, BCCIP, TRIAP1, KMT2A, PIP5K1A, DGKZ, CDC14B, COPS2, ZNF880, ZKSCAN8, H2BC5, IBTK, HLCS, TTI2, ARRDC4, CHD6, TDRD7, ETF1, PINK1, CAP1, GHR, PNMA8A,
USP25, B3GNT5, BLOC1S5, SELENOI, ZFTRAF1, RALGAPA1, LTB, MAP9, BBS10, SLC27A4, CFAP91, PRPF18, SCN5A, CHRNA2, SEPTIN11, CHRNB1, POLR3G, MYNN, ZNF184, UHRF2, MBNL2, CEP20, IL23A, SLC2A13, ZNF189,
NADK2, MTPAP, WDR59, RCE1, KCNB2, KIAA1614, MAP3K7, ZNF557, EXOC1, SHQ1, GAS2L2, MTERF1, RORA, RAB29, KIF27, TMEM69, PMS1, BDH1, NARS2, CSTF1, NOP58, GABPA, ZNF382, TMTC3, ING5,
GCNT2, RPL22, SHLD2, FHAD1, CORO1C, MORC3, CLUH, GGNBP2, B4GALT1, SCN10A, SLC25A27, MINPP1, DUSP19, DNAJA4, MKKS, TMEM150C, NAT1, SUPV3L1, UBE2V2, GALC, TRMT10C, UQCC1, CDRT4, THAP12, SNAPC1,
NHSL1, TNFRSF12A, FAM78A, RNASEH2B, PCNX4, CRIPT, STIM2, NR2C2, HAS3, TASOR, LATS1, MTHFS, LNX1, SLC35B3, YIPF5, CDKN1B, MIER3, STAC, MCUR1, ZNF354C, METTL25, SMIM26, ACP1, CDC27, PPP1R9A,
EYA4, ZNF770, TSPAN12, ZNF654, MBTPS1, CEP295, RUNX1T1, CCDC14, ZNF420, B3GALNT1, MRPS23, CDK17, PRTG, SH3TC2, PIK3CA, DENND2C, NCOA2, MMP28, ZMYM6, ZNF800, PAK2, GPR75-ASB3, ZBTB37, MRPS30, TMEM17,
ANKRD49, TRIM46, RBIS, SLC6A20, CEP19, DGKE, RIF1, ICAM1, RSBN1, ST13, TOPORS, CEP290, EFNA4, BIRC6, MON2, PTPRK, CSNK1G3, CYLD, ZFP30, NFE2, RYR3, RAB2B, EMC4, CARHSP1, WSB2,
SHC4, CDC14C, LMO2, TSN, PKD1L3, SLC16A9, PADI4, FAM8A1, KIAA0825, PARD6G, AASDH, CMTR2, BORCS6, HOXC11, IL27, DBI, ZBTB44, RSPH3, MAP10, NT5C3A, IFFO1, ANAPC10, ADI1, SLC37A3, IRAK2,
SLC16A7, THOC7, MSS51, PURB, BMPR1B, EPHA7, CPED1, INPP5F, ZC3H6, CAST, GPBP1, TTC19, PIGN, RAB3D, SGMS1, BLTP3B, WDR5B, ADAMTSL3, SEC22C, FADS2, DCC, NUP205, ZMPSTE24, AK9, ALG10,
SELENOF, GGPS1, SATB1, SAMTOR, MXD1, ASB3, HP1BP3, MGA, TEX10, ZFP90, FBXO8, DIP2B, GABPB1, FBXO11, ACAD10, TSSK2, PGAM5, RANBP6, LRRC14B, IMPG2, CD164, NEMF, TMEM177, PASK, PTCH1,
YWHAB
